GO term: preprotein binding
Species: Mus musculus
Database: Gene Ontology annotations
Description: Binding to a preprotein, the unprocessed form of a protein destined to undergo co- or post-translational processing.
Identifier: GO:0070678
Synonyms: unprocessed protein binding
Parent terms: is a protein binding
Aspect: molecular function
Evidence codes: ISO sequence orthology

Genes annotated directly (3):
- Tomm40l (translocase of outer mitochondrial membrane 40-like): enables, ISO
- Ngfr (nerve growth factor receptor (TNFR superfamily, member 16)): enables, ISO
- Tomm40 (translocase of outer mitochondrial membrane 40): enables, ISO
